Set: SUDHL5
Species: Homo sapiens
Database: Harmonizome dataset CCLE Cell Line Gene CNV Profiles
Set type: cell line
Association: gene-cell line associations by copy number variation of gene across cell lines
Measurement: copy number variation by microarray

High copy number (94):
- MADCAM1 (mucosal vascular addressin cell adhesion molecule 1)
- NELL2 (neural EGFL like 2)
- PPP2R2C (protein phosphatase 2 regulatory subunit Bgamma)
- TPGS1 (tubulin polyglutamylase complex subunit 1)
- CIMAP1D (CIMAP1 family member D)
- MON1B (MON1 vesicular trafficking associated B)
- CRB3 (crumbs cell polarity complex component 3)
- CLVS1 (clavesin 1)
- DENND1C (DENN domain containing 1C)
- DIP2C (DIP2 acetate--CoA ligase C (putative))
- APOA5 (apolipoprotein A5)
- TMPRSS13 (transmembrane serine protease 13)
- FXYD2 (FXYD domain containing ion transport regulator 2)
- FXYD6-FXYD2 (FXYD6-FXYD2 readthrough)
- FXYD6 (FXYD domain containing ion transport regulator 6)
- BACE1-AS (BACE1 antisense RNA)
- BACE1 (beta-secretase 1)
- APOA4 (apolipoprotein A4)
- SIK3-IT1
- APOA1 (apolipoprotein A1)
- APOC3 (apolipoprotein C3)
- CEP164 (centrosomal protein 164)
- RNF214 (ring finger protein 214)
- PCSK7 (proprotein convertase subtilisin/kexin type 7)
- LOC100652768 (uncharacterized LOC100652768)
- TAGLN (transgelin)
- SIDT2 (SID1 transmembrane family member 2)
- BUD13 (BUD13 spliceosome associated protein)
- ZPR1 (ZPR1 zinc finger)
- LINC00900 (long independently transcribed non-coding RNA 900)
- DSCAML1 (DS cell adhesion molecule like 1)
- MPZL3 (myelin protein zero like 3)
- SCN2B (sodium voltage-gated channel beta subunit 2)
- MPZL2 (myelin protein zero like 2)
- JAML (junction adhesion molecule like)
- CD3E (CD3 epsilon subunit of T-cell receptor complex)
- SCN4B (sodium voltage-gated channel beta subunit 4)
- CD3D (CD3 delta subunit of T-cell receptor complex)
- CD3G (CD3 gamma subunit of T-cell receptor complex)
- UBE4A (ubiquitination factor E4A)
- ATP5MG (ATP synthase membrane subunit g)
- IFT46 (intraflagellar transport 46)
- ARCN1 (archain 1 coat protein complex I subunit delta)
- SRP54 (signal recognition particle 54)
- CADM1 (cell adhesion molecule 1)
- LOC100131626 (uncharacterized LOC100131626)
- UCK2 (uridine-cytidine kinase 2)
- TMPRSS4 (transmembrane serine protease 4)
- IL10RA (interleukin 10 receptor subunit alpha)
- PAFAH1B2 (platelet activating factor acetylhydrolase 1b catalytic subunit 2)
- TTC36 (tetratricopeptide repeat domain 36)
- TMEM25 (transmembrane protein 25)
- SMIM35 (small integral membrane protein 35)
- SIK3 (SIK family kinase 3)
- RTL4 (retrotransposon Gag like 4)
- RNF19B (ring finger protein 19B)
- BNIP5 (BCL2 interacting protein 5)
- S100B (S100 calcium binding protein B)
- KMT2A (lysine methyltransferase 2A)
- PCED1B (PC-esterase domain containing 1B)
- PCED1B-AS1 (PCED1B antisense RNA 1)
- MIR4698 (microRNA 4698)
- DBX2 (developing brain homeobox 2)
- RACGAP1P1 (Rac GTPase activating protein 1 pseudogene 1)
- PLEKHA8P1 (pleckstrin homology domain containing A8 pseudogene 1)
- SLC38A4 (solute carrier family 38 member 4)
- LINC00938 (long independently transcribed non-coding RNA 938)
- AMIGO2 (adhesion molecule with Ig like domain 2)
- ANO6 (anoctamin 6)
- HLA-DRB1 (major histocompatibility complex, class II, DR beta 1)
- HLA-DRB5 (major histocompatibility complex, class II, DR beta 5)
- SLC38A1 (solute carrier family 38 member 1)
- SCAF11 (SR-related CTD associated factor 11)
- SLC38A2 (solute carrier family 38 member 2)
- HLA-DRB6 (major histocompatibility complex, class II, DR beta 6 (pseudogene))
- ENDOU (endonuclease, poly(U) specific)
- RPAP3 (RNA polymerase II associated protein 3)
- SLC48A1 (solute carrier family 48 member 1)
- ARID2 (AT-rich interaction domain 2)
- RAPGEF3 (Rap guanine nucleotide exchange factor 3)
- HDAC7 (histone deacetylase 7)
- C2CD4C (C2 calcium dependent domain containing 4C)
- SHC2 (SHC adaptor protein 2)
- FZR1 (fizzy and cell division cycle 20 related 1)
- DOHH (deoxyhypusine hydroxylase)
- TBXA2R (thromboxane A2 receptor)
- CACTIN-AS1 (CACTIN antisense RNA 1)
- GIPC3 (GIPC PDZ domain containing family member 3)
- HMG20B (high mobility group 20B)
- MFSD12 (major facilitator superfamily domain containing 12)
- TEKTIP1 (tektin bundle interacting protein 1)
- CACTIN (cactin, spliceosome C complex subunit)
- PIP5K1C (phosphatidylinositol-4-phosphate 5-kinase type 1 gamma)
- TJP3 (tight junction protein 3)

Low copy number (200):
SYCP2L, F13A1, KCNK2, ZNF280A, ZNF280B, GGTLC2, POM121L1P, PACRG, SLC5A8, PRAME, LOC648691, LINC00499, EID3, TXNRD1, FOXI1, ELK2AP, SOAT1, BORCS7, BORCS7-ASMT, ASAH1, TEAD4, RAI14, CORO7, GLIS2, PAM16,
CORO7-PAM16, LOC100507501, TFAP4, MIR650, CTPS2, ADCY9, SRL, COL6A5, SLX4, PRKN, COL12A1, LOC100506804, COX7A2, DNASE1, ADAM6, CDC50A, SENP6, AGMO, PSG1, PSG10P, TRAP1, MIR4492, UPK2, PSG7, PSG6,
IGLL5, DDX6, LOC100289650, GOLGA8S, RPL23AP64, FOXR1, VPS11, DPAGT1, C2CD2L, HMBS, H2AX, HYOU1, SLC37A4, MIR3656, RPS25, TRAPPC4, CENATAC, PSG11, HTR1B, TREH, PHLDB1, BCL9L, CXCR5, SIM1, POU3F2,
NLRX1, ABCG4, NHERF4, HINFP, PSG2, MYO6, IMPG1, FILIP1, NDUFAF4, HMGN3-AS1, HMGN3, ZMAT4, FBXL4, DRC12, IRAK1BP1, MIR2113, CCNC, PRDM13, FRG1BP, MMS22L, MIRLET7A2, MIR100, MANEA, MCHR2-AS1, MCHR2,
COQ3, PNISR, LCA5, CREBBP, ELOVL4, MFRP, RNF26, C1QTNF5, THY1, USP2-AS1, TSTD3P, USP2, PHIP, GUSBP2, C6orf58, HDDC2, MTCL3, RNF146, KIAA0408, HEY2, LOC643623, FHL5, UFL1, MCAM, MIR4493,
RSPO3, TPBG, IBTK, TENT5A, BSX, LOC341056, HSPA8, CRTAM, CLMP, CLVS2, SMPDL3A, FABP7, RIPPLY2, CYB5R4, USP45, GPR63, RNF217-AS1, HINT3, TRMT11, ECHDC1, BLID, MIR125B1, FAXC, OR8D4, OR6X1,
OR4D5, OR6T1, OR10S1, CENPW, VWA5A, OR8G2P, TTK, TRIM29, PRSS35, JHY, CBL, TBX18, MRAP2, TMEM225, PSG5, HDGFL1, OAF, FUT9, OR6M1, ZNF202, SC5D, RWDD2A, PGM3, SERINC1, TBCEL,
OR10G7, OR10G9, OR10G4, OR8B2, OR8B8, OR10G8, OR8B3, OR8D2, OR8G1, OR8G5, TMEM244, OR8D1, RNF217, OR8B4, GJA1, ARHGAP18, SNAP91, CEP162, TLCD5, LOC649133, LINC01621, FYRD1, PANX3, SIAE, OR8B12
